GO term: deubiquitinase activator activity
Species: Gallus gallus
Database: Gene Ontology annotations
Description: Binds to and increases the activity of a deubiquitinase.
Identifier: GO:0035800
Parent terms: is a peptidase activator activity
Aspect: molecular function
Evidence codes: IBA biological aspect of ancestor; IEA electronic annotation; ISS sequence or structural similarity

Genes annotated directly (3):
- TANK (TRAF family member associated NFKB activator): enables, IEA
- WDR20 (WD repeat domain 20): enables, IBA; IEA
- WDR48 (WD repeat domain 48): enables, ISS; IEA
